# Elevated expression in Breast Invasive Carcinoma (TCGA) (cancer)

Organism: Homo sapiens
Source: Human Protein Atlas

Genes (230):
- GDF9: (cancer enriched, 7.1 pTPM)
- IRS4: (cancer enhanced, 2.3 pTPM)
- PGR: (group enriched, 20.6 pTPM)
- AFF3 (ALF transcription elongation factor 3): (group enriched, 29.5 pTPM)
- SYNPO2L: (cancer enhanced, 4.2 pTPM)
- TTC39A: (cancer enhanced, 101.5 pTPM)
- INSYN2A: (group enriched, 5.0 pTPM)
- OPRPN: (group enriched, 11.9 pTPM)
- WFDC6: (cancer enhanced, 1.3 pTPM)
- IRX5: (cancer enhanced, 39.1 pTPM)
- ANKRD30A: (cancer enriched, 24.5 pTPM)
- ADAMTS15: (cancer enhanced, 19.8 pTPM)
- CHST8: (group enriched, 9.1 pTPM)
- PIP: (cancer enriched, 1346.6 pTPM)
- IGSF21: (group enriched, 8.8 pTPM)
- KCNC2: (group enriched, 5.6 pTPM)
- COL2A1: (group enriched, 22.3 pTPM)
- PCSK6: (group enriched, 29.6 pTPM)
- EN1: (cancer enhanced, 9.2 pTPM)
- ELOVL2: (group enriched, 18.2 pTPM)
- NCAM2: (group enriched, 6.5 pTPM)
- MYB: (group enriched, 37.9 pTPM)
- FLT3: (cancer enhanced, 2.5 pTPM)
- VAV3: (cancer enhanced, 79.0 pTPM)
- LRRN2: (group enriched, 15.7 pTPM)
- GJC3: (group enriched, 7.3 pTPM)
- LTF: (cancer enhanced, 588.3 pTPM)
- SLC39A6: (cancer enhanced, 645.3 pTPM)
- KRT81 (keratin 81): (group enriched, 68.9 pTPM)
- POTEI: (group enriched, 1.9 pTPM)
- SPMIP5: (cancer enhanced, 2.0 pTPM)
- PLPPR3 (phospholipid phosphatase related 3): (group enriched, 7.7 pTPM)
- ZNF354B: (cancer enhanced, 75.7 pTPM)
- COL11A1: (cancer enhanced, 32.2 pTPM)
- NPY1R: (cancer enriched, 168.2 pTPM)
- CLEC3A: (cancer enriched, 182.8 pTPM)
- CLSTN2: (group enriched, 23.9 pTPM)
- SIDT1: (cancer enhanced, 12.7 pTPM)
- LACRT: (cancer enriched, 43.1 pTPM)
- RET: (cancer enhanced, 20.0 pTPM)
- FSIP1: (group enriched, 16.2 pTPM)
- LALBA (lactalbumin alpha): (cancer enriched, 98.8 pTPM)
- KCNJ3: (cancer enhanced, 21.2 pTPM)
- MB (myoglobin): (group enriched, 53.1 pTPM)
- CHRNA9 (cholinergic receptor nicotinic alpha 9 subunit): (group enriched, 4.6 pTPM)
- CIDEC: (cancer enhanced, 12.0 pTPM)
- CSN1S1: (group enriched, 21.9 pTPM)
- FOXA1 (forkhead box A1): (group enriched, 139.7 pTPM)
- CYP4F22: (group enriched, 7.3 pTPM)
- TRAJ32: (cancer enhanced, 3.1 pTPM)
- ENPP1: (cancer enhanced, 18.4 pTPM)
- TPRG1: (cancer enhanced, 45.2 pTPM)
- TTC36: (group enriched, 12.4 pTPM)
- GNAT3: (group enriched, 1.1 pTPM)
- CILP: (cancer enriched, 46.8 pTPM)
- PYDC1: (cancer enriched, 20.5 pTPM)
- DUX4: (cancer enhanced, 1.3 pTPM)
- TNN: (cancer enhanced, 3.7 pTPM)
- CIB3: (cancer enriched, 1.2 pTPM)
- ALDH3B2 (aldehyde dehydrogenase 3 family member B2): (cancer enhanced, 81.1 pTPM)
- PTPRT: (group enriched, 9.3 pTPM)
- OMD: (cancer enhanced, 7.1 pTPM)
- SLC7A2: (cancer enhanced, 55.8 pTPM)
- SULT1C3: (cancer enriched, 6.2 pTPM)
- HDC (histidine decarboxylase): (group enriched, 5.8 pTPM)
- GLRA3: (cancer enriched, 2.7 pTPM)
- CRISP3: (group enriched, 45.6 pTPM)
- ASPN: (cancer enhanced, 84.2 pTPM)
- F2RL2: (cancer enhanced, 15.3 pTPM)
- CIDEA: (cancer enhanced, 4.7 pTPM)
- RERG: (cancer enhanced, 63.0 pTPM)
- CST4: (cancer enhanced, 17.0 pTPM)
- PRLH: (cancer enhanced, 1.0 pTPM)
- ART3: (cancer enhanced, 8.2 pTPM)
- FGD3: (cancer enhanced, 27.5 pTPM)
- CYP4X1: (cancer enhanced, 43.8 pTPM)
- SMR3A: (cancer enhanced, 1.7 pTPM)
- IRX2: (cancer enhanced, 25.7 pTPM)
- TMEM150C: (cancer enhanced, 42.2 pTPM)
- ATP1A4: (group enriched, 1.2 pTPM)
- TRH: (cancer enhanced, 26.0 pTPM)
- SPDEF: (group enriched, 161.6 pTPM)
- ABCC11: (cancer enriched, 17.9 pTPM)
- S100G: (group enriched, 11.6 pTPM)
- SERPINA9: (group enriched, 1.3 pTPM)
- XBP1: (cancer enhanced, 1746.0 pTPM)
- IRX1: (group enriched, 7.7 pTPM)
- TBC1D9 (TBC1 domain family member 9): (group enriched, 133.4 pTPM)
- RLN2: (group enriched, 8.2 pTPM)
- SERHL2: (group enriched, 75.6 pTPM)
- DCD: (cancer enriched, 332.5 pTPM)
- CST5: (cancer enriched, 36.5 pTPM)
- CSN2 (casein beta): (cancer enriched, 68.4 pTPM)
- PKIB (cAMP-dependent protein kinase inhibitor beta): (cancer enhanced, 78.1 pTPM)
- POSTN: (cancer enhanced, 616.5 pTPM)
- BRINP3: (group enriched, 6.8 pTPM)
- CCDC74A: (cancer enhanced, 59.5 pTPM)
- CST9L: (group enriched, 1.4 pTPM)
- NAT1: (cancer enriched, 140.9 pTPM)
- CBLN2: (cancer enriched, 10.7 pTPM)
- MUCL1 (mucin like 1): (cancer enriched, 1590.0 pTPM)
- KRTAP3-3: (cancer enriched, 1.0 pTPM)
- SLC24A2: (group enriched, 1.0 pTPM)
- NHLRC4: (group enriched, 3.6 pTPM)
- LEP (leptin): (cancer enhanced, 2.6 pTPM)
- NXPH1: (group enriched, 7.3 pTPM)
- SPANXA2: (cancer enhanced, 13.3 pTPM)
- CHAD: (cancer enhanced, 43.8 pTPM)
- CLPSL2: (cancer enhanced, 7.2 pTPM)
- RHOH (ras homolog family member H): (cancer enhanced, 24.8 pTPM)
- EFHD1: (group enriched, 314.4 pTPM)
- WNK4 (WNK lysine deficient protein kinase 4): (group enriched, 15.3 pTPM)
- VSTM2A: (group enriched, 12.7 pTPM)
- ANKRD30B: (group enriched, 3.7 pTPM)
- SERTAD4: (cancer enhanced, 8.0 pTPM)
- MUC19: (cancer enhanced, 2.2 pTPM)
- CREB3L4: (group enriched, 134.6 pTPM)
- CPB1: (group enriched, 2086.8 pTPM)
- STC2: (cancer enriched, 215.0 pTPM)
- SLC16A6: (group enriched, 21.9 pTPM)
- CSN3: (group enriched, 55.6 pTPM)
- UGT2B11: (group enriched, 36.8 pTPM)
- SYCP2: (group enriched, 20.1 pTPM)
- SLITRK6: (cancer enhanced, 36.6 pTPM)
- AR: (cancer enhanced, 24.7 pTPM)
- GRPR: (cancer enriched, 11.7 pTPM)
- ADAM12: (cancer enhanced, 24.4 pTPM)
- KLHL1: (cancer enriched, 1.2 pTPM)
- GPR26: (cancer enriched, 1.1 pTPM)
- ADIPOQ: (group enriched, 15.2 pTPM)
- TEX14 (testis expressed 14, intercellular bridge forming factor): (cancer enhanced, 1.4 pTPM)
- ELAPOR1: (cancer enhanced, 79.6 pTPM)
- OBP2B: (cancer enhanced, 3.4 pTPM)
- TTC6: (group enriched, 10.3 pTPM)
- KCNE4: (cancer enhanced, 36.9 pTPM)
- CST9: (cancer enriched, 14.9 pTPM)
- LRRC4C: (group enriched, 3.3 pTPM)
- UGT2B28: (cancer enriched, 4.8 pTPM)
- SYT9: (cancer enhanced, 3.1 pTPM)
- DNAJC12: (cancer enhanced, 67.3 pTPM)
- PRLR: (group enriched, 40.8 pTPM)
- RAB30: (cancer enhanced, 25.4 pTPM)
- GLYATL2 (glycine-N-acyltransferase like 2): (cancer enhanced, 28.5 pTPM)
- HOXC12: (cancer enhanced, 2.9 pTPM)
- HOXC13: (cancer enhanced, 8.2 pTPM)
- NBPF6: (cancer enriched, 3.6 pTPM)
- PI15: (group enriched, 19.2 pTPM)
- SPDYC: (cancer enhanced, 10.0 pTPM)
- SCGB1D2: (cancer enriched, 1570.0 pTPM)
- LRRC15: (cancer enhanced, 40.4 pTPM)
- DEGS2 (delta 4-desaturase, sphingolipid 2): (cancer enhanced, 70.9 pTPM)
- PLAAT5: (cancer enhanced, 3.2 pTPM)
- C4A: (group enriched, 55.1 pTPM)
- GRIA2: (group enriched, 10.1 pTPM)
- GREB1L: (cancer enhanced, 4.5 pTPM)
- AZGP1: (group enriched, 1562.4 pTPM)
- UCP1: (cancer enriched, 1.6 pTPM)
- SFRP1: (cancer enhanced, 65.3 pTPM)
- LMX1B: (cancer enriched, 18.2 pTPM)
- ZG16B: (cancer enhanced, 96.8 pTPM)
- TRPS1 (transcriptional repressor GATA binding 1): (cancer enriched, 108.8 pTPM)
- PCSK1: (cancer enhanced, 21.6 pTPM)
- FCRLB: (cancer enhanced, 5.7 pTPM)
- CACNG1: (cancer enhanced, 2.4 pTPM)
- ERBB4: (cancer enhanced, 7.2 pTPM)
- SCGB2A2: (cancer enriched, 5259.8 pTPM)
- RAB6C: (cancer enhanced, 1.8 pTPM)
- FDCSP: (group enriched, 534.7 pTPM)
- SPINK8: (cancer enhanced, 15.7 pTPM)
- TESMIN: (cancer enhanced, 19.7 pTPM)
- SLC6A4: (cancer enhanced, 4.6 pTPM)
- ELF5: (cancer enhanced, 25.0 pTPM)
- IL17B: (cancer enhanced, 2.4 pTPM)
- COL10A1 (collagen type X alpha 1 chain): (cancer enhanced, 173.5 pTPM)
- GALNT6: (cancer enhanced, 79.1 pTPM)
- SCUBE2: (cancer enhanced, 189.8 pTPM)
- CYP4Z1: (cancer enriched, 69.9 pTPM)
- KCNK2: (cancer enhanced, 5.8 pTPM)
- RGS22 (regulator of G protein signaling 22): (cancer enhanced, 2.3 pTPM)
- CRABP2: (cancer enhanced, 1007.5 pTPM)
- CARTPT: (cancer enriched, 355.8 pTPM)
- KCNH1: (cancer enhanced, 2.3 pTPM)
- PLIN4: (cancer enhanced, 15.3 pTPM)
- TRPA1: (cancer enhanced, 7.5 pTPM)
- MALRD1: (cancer enhanced, 3.4 pTPM)
- AK5 (adenylate kinase 5): (group enriched, 10.0 pTPM)
- PLIN1: (cancer enhanced, 20.4 pTPM)
- AARD: (cancer enriched, 41.1 pTPM)
- NPY5R: (cancer enhanced, 3.0 pTPM)
- STMND1: (group enriched, 12.6 pTPM)
- SLC30A8 (solute carrier family 30 member 8): (group enriched, 24.5 pTPM)
- GATA3: (group enriched, 330.3 pTPM)
- DCPH1: (cancer enhanced, 87.1 pTPM)
- GFRA1 (GDNF family receptor alpha 1): (cancer enriched, 88.0 pTPM)
- RTN4RL1: (cancer enhanced, 12.3 pTPM)
- CCDC170: (cancer enhanced, 7.5 pTPM)
- FAM234B: (cancer enhanced, 33.9 pTPM)
- MGP: (cancer enriched, 5447.9 pTPM)
- CACNG4: (cancer enhanced, 43.6 pTPM)
- AGTR1: (group enriched, 24.3 pTPM)
- SMR3B (submaxillary gland androgen regulated protein 3B): (cancer enriched, 152.7 pTPM)
- TRARG1 (trafficking regulator of GLUT4 (SLC2A4) 1 (gene/pseudogene)): (cancer enriched, 2.4 pTPM)
- NEK10: (group enriched, 10.9 pTPM)
- FABP4: (group enriched, 46.3 pTPM)
- SLC4A8: (group enriched, 4.4 pTPM)
- GPR12: (group enriched, 1.0 pTPM)
- ZNF552: (cancer enhanced, 57.1 pTPM)
- CYP2A7: (group enriched, 25.8 pTPM)
- CGA: (cancer enhanced, 69.0 pTPM)
- ESR1: (cancer enhanced, 132.3 pTPM)
- KLHL38: (group enriched, 1.8 pTPM)
- FGF10: (cancer enriched, 10.2 pTPM)
- AGR3: (cancer enhanced, 396.0 pTPM)
- MAPT (microtubule associated protein tau): (cancer enhanced, 30.6 pTPM)
- VTCN1: (group enriched, 100.1 pTPM)
- TFAP2B: (cancer enriched, 22.7 pTPM)
- NBPF4 (NBPF member 4): (cancer enriched, 5.3 pTPM)
- NKAIN1 (sodium/potassium transporting ATPase interacting 1): (group enriched, 28.0 pTPM)
- SUSD3: (group enriched, 100.3 pTPM)
- PRKAR2B: (cancer enhanced, 11.7 pTPM)
- PEX5L: (cancer enhanced, 1.9 pTPM)
- BMPR1B: (group enriched, 70.4 pTPM)
- ST8SIA6: (cancer enhanced, 7.7 pTPM)
- TMEM26: (cancer enhanced, 5.8 pTPM)
- RIMS4: (cancer enhanced, 11.0 pTPM)
- RANBP3L (RAN binding protein 3 like): (group enriched, 2.9 pTPM)
- GNG13: (cancer enhanced, 2.1 pTPM)
- IL20: (cancer enhanced, 7.3 pTPM)
- SYT1: (cancer enhanced, 14.0 pTPM)
- SRARP: (group enriched, 15.3 pTPM)
